negative regulation of immunoglobulin production
Bos taurus, Gene Ontology annotations

Any process that stops, prevents, or reduces the frequency, rate, or extent of immunoglobulin production.

Identifier: GO:0002638
Synonyms: down regulation of immunoglobulin production; down-regulation of immunoglobulin production; downregulation of immunoglobulin production
Parent terms: is a regulation of immunoglobulin production; is a negative regulation of production of molecular mediator of immune response
Regulates: negatively regulates immunoglobulin production
Child terms with annotated genes: negative regulation of isotype switching (1)
Aspect: biological process
Evidence codes: IEA electronic annotation

Genes annotated directly (1):
- FCRL3 (Fc receptor like 3): involved in, IEA

Further genes annotated to more specific terms (1):
- BCL6 (BCL6 transcription repressor)
